Transcription factor: ZIM2 (zinc finger imprinted 2)
Species: Homo sapiens
Database: ChEA3, ARCHS4 co-expression library
Content: the 300 genes whose expression follows the factor's most closely across public RNA-seq samples

Co-expressed genes (300):
AKAP4, TRIM42, SPATA31D5P, SPATA31A3, SPATA31C2, SPATA31D1, SPATA31A1, CABS1, KIF2B, SPATA31F1, GTF2IP12, TXNDC2, TBC1D28, TBC1D3F, SPATA31A5, TPPP2, SPATA31D3, TBC1D3P1, SPATA3, DUSP21, TBC1D3G, PRM2, UBQLNL, ACSBG2, SRRM5,
SPATA31C1, FSCB, GOLGA6B, CCDC54, SMCP, PRR30, GARIN3, CTAGE1, ODF1, BPIFA3, SPATA31F2P, GARIN6, GARIN5B, TSSK2, MS4A14, UBQLN3, GARIN1B, CALR3, SPPL2C, ADAM6, SPZ1, CCDC196, TCP11, SPANXN5, LRTM3,
CPAP, VN1R32P, GOLGA6D, NUP210P1, FAM187B, RNF151, TBC1D3B, LRRC37A6P, PRSS37, LRRIQ4, PPP1R2C, NSUN4, ACTRT2, LELP1, RNASEH1P2, DNAJB8, SUN5, GOLGA6L2, LRRC37A12P, GTF2IP20, TPD52L3, HOMER2P2, GOLGA6L10, PGK2, CIMAP1D,
TBC1D3P2, TMCO5B, FNDC8, GIGYF2, CST8, FBXO39, SPATA31A6, TSSK1B, TRMT5, OR7E104P, GOLGA6L22, GOLGA6L7, MROH5, OR11K1P, PDSS1P2, CCDC188, RNASE11, ACTL7B, PRNT, TNP1, RGS22, GTSF1L, ZCCHC13, GOLGA6L5P, H1-7,
OR2H1, SMIM2, PRM1, LRRC37A9P, SMKR1, FAM186A, GOLGA8T, GOLGA6A, GOLGA6L3P, GOLGA6C, GOLGA8F, OR7E156P, CFAP144P1, HOMER2P1, PRM3, GOLGA6L6, TBC1D26, RGPD3, HMGB4, LRRC37A11P, FUNDC2P2, PCSK4, PAGE3, GOLGA2P6, SPATA32,
SH3GL3, DCDC2C, ACTRT1, DRICH1, HSFY1P1, TMEM191C, ETNK2, CABYR, TMEM31, SPATA31E1, ARL2BPP3, ALMS1, NPIPB4, UBL4B, GOLGA8G, ELOA2, RAD21L1, GARIN2, TEKT5, HSFY1, TRAPPC2P5, SSMEM1, CLK2P1, RNF148, CIMIP4,
CCDC63, TTLL8, TSSK6, RGPD8, AKAP1, NEFHP1, GARIN4, EVX2, NPIPB7, EIF4BP8, NPIPB6, STPG3, CCDC185, FAM238B, BOD1L2, TMEM191A, H1-9P, HSPA1L, ANKRD30BP3, POLR1HASP, LRRC37A3, CAPZA3, SPANXN1, HSFY2, GOLGA6L17P,
PRSS58, SAXO1, MEIOC, AXDND1, FAM220A, AGAP13P, SOX30, PEG3, CEP152, SPATC1, TSKS, ZDHHC19, SPATA12, ADAD1, MARCHF10, LRRC37A17P, GOLGA8K, MYH7B, RPL31P57, TTLL6, KRT33A, SLFNL1, TBC1D3H, IQCF6, POTED,
UBE2DNL, SPATA19, IRGC, SSUH2, AKNAD1, HCN4, ZNF840P, CBY2, TEX38, AP2A1, FAM153A, ACTL7A, DNAJC4, MROH7, ASB12, LINC01347, CFAP58, USP6, GOLGA8UP, WEE2, LRRC37A4P, USP2, CTAGE6, ABT1P1, TBC1D3I,
BTG4, ACTL9, CCDC87, SLC25A1P3, PFN3, TRIM77, KNCN, OOEP, CCDC27, VCX2, CCER1, MICAL2, RNF38, LMNTD2, UBQLN1P1, DNAAF3, GDF9, VCY, VCY1B, EBLN1, LRRC52, OOSP2, KPNA7, BCL2L10, IQCF1,
HNRNPLP2, LOXHD1, TUBB8P7, GTF2IP2, OR7E101P, NT5DC4, MTRNR2L11, TP53TG3HP, GOLGA6L4, PROCA1, TSSK3, SATL1, ZC2HC1B, FAM217A, NLRP9, ZP3RP, CCDC136, CCDC187, HLA-F, ST6GALNAC2, SUMO1P1, POU2AF3, SPDYE10, OR6X1, ACTL8,
ACCSL, GOLGA8O, ISG20L2, COX8C, CCDC169-SOHLH2, TMEM191B, TBATA, BOD1, NCAPD2P1, DCAF1, GPR18, FAM90A1, CYLC2, SPEM1, DBIL5P, USP9YP33, NLRP13, OR5E1P, ANKRD53, NLRP4, TUBB8B, LPIN1, TUBB7P, CSNK1G2P1, GOLGA8H
